Disease: urofacial syndrome
Species: Mus musculus
Database: Alliance of Genome Resources disease annotations
Description: A syndrome that is characterized by inverted facial expressions in association with a severe and early-onset form of dysfunctional urinary voiding.
Identifier: DOID:0050816
Synonyms: hydronephrosis-inverted smile; hydronephrosis with peculiar facial expression; Inverted smile and occult neuropathic bladder; inverted smile-neurogenic bladder; Ochoa syndrome; partial facial palsy with urinary abnormalities
Parent terms: is a autosomal recessive disease; is a urinary system disease; is a syndrome; is a Facies
Evidence codes: IEA electronic annotation; TAS traceable author statement

Associated genes (2):
- Hpse2 (heparanase 2): implicated, TAS (Hpse2<Gt(OST411605)Lex>) PMID:25510506 | implicated via orthology, IEA based on HPSE2 (Hsa)
- Lrig2 (leucine-rich repeats and immunoglobulin-like domains 2): implicated via orthology, IEA based on LRIG2 (Hsa)
